basement membrane organization
Bos taurus, Gene Ontology annotations

A process that is carried out at the cellular level which results in the assembly, arrangement of constituent parts, or disassembly of the basement membrane.

Identifier: GO:0071711
Synonyms: basement membrane organisation
Parent terms: is a extracellular matrix organization
Child terms with annotated genes: basement membrane disassembly (1); basement membrane assembly (6)
Aspect: biological process
Evidence codes: IBA biological aspect of ancestor; IEA electronic annotation

Genes annotated directly (1):
- PHLDB1 (pleckstrin homology like domain family B member 1): involved in, IBA

Genes annotated directly: involved in, IEA (7):
- DAG1 (dystroglycan 1)
- FERMT1 (FERM domain containing kindlin 1)
- FLRT2 (fibronectin leucine rich transmembrane protein 2)
- HMCN1 (hemicentin 1)
- PHLDB2 (pleckstrin homology like domain family B member 2)
- PRICKLE1 (prickle planar cell polarity protein 1)
- PXDN (peroxidasin)

Further genes annotated to more specific terms (6):
CTSS LAMB1 LAMB2 LAMB3 LAMB4 MEGF9
